Organism: Mus musculus
Source: Enrichr library MGI Mammalian Phenotype 2017
Set type: genes associated with a phenotype

Genes (28):
- Alpl (alkaline phosphatase, liver/bone/kidney)
- Cpap (centrosome assembly and centriole elongation protein)
- Fgfr3 (fibroblast growth factor receptor 3)
- Gli2 (GLI-Kruppel family member GLI2)
- Ptch1 (patched 1)
- Pdgfra (platelet derived growth factor receptor, alpha polypeptide)
- Sik3 (SIK family kinase 3)
- Nog (noggin)
- Mks1 (MKS transition zone complex subunit 1)
- Wnt1 (WNT family member 1)
- Fbln1 (fibulin 1)
- Lmx1a (LIM homeobox transcription factor 1 alpha)
- Atf4 (activating transcription factor 4)
- Hectd1 (HECT domain E3 ubiquitin protein ligase 1)
- Mn1 (Mn1 proto-oncogene, transcriptional regulator)
- Lrp5 (low density lipoprotein receptor-related protein 5)
- Gja1 (gap junction protein, alpha 1)
- Runx2 (runt related transcription factor 2)
- Kat6b (K(lysine) acetyltransferase 6B)
- Csf1 (colony stimulating factor 1 (macrophage))
- Flnb (filamin, beta)
- Braf (B-Raf proto-oncogene, serine/threonine kinase)
- Alkbh1 (alkB homolog 1, histone H2A dioxygenase)
- Tnfrsf11b (tumor necrosis factor receptor superfamily, member 11b (osteoprotegerin))
- Sp3 (trans-acting transcription factor 3)
- Dlx5 (distal-less homeobox 5)
- Dlx6 (distal-less homeobox 6)
- Mmp14 (matrix metallopeptidase 14 (membrane-inserted))

Set: MP:0000109 abnormal parietal bone morphology
